Gene list: PMC3470785-NIHMS377161-supplement-3.pdf-636-PASK PASK
Species: Homo sapiens
Database: Enrichr library Rummagene kinases
Study: PMC3470785
Set type: gene sets mined from supplementary tables of open-access papers
Resource: https://rummagene.com/

Genes (39):
ATF1 BMP2K BPIFB3 CCDC191 CELF5 CFAP206 CYB5R4 DOK1 ERBB2 FUNDC2 FZD5 GGA3 GLUL IL22RA2 IL2RA KLF1 LRIG1 LRRC39 LTO1 MAP3K10 NLRP3 NOP56 P2RX3 PF4 PF4V1
PHYHIP POLR2G PPME1 RAD51AP1 RARB RB1 SGCZ STX12 STX1B TSLIG1 VILL WNT8B WRAP73 ZNF536
